Set: EM-2
Species: Homo sapiens
Database: Harmonizome dataset GDSC Cell Line Gene Expression Profiles
Description: disease: leukemia, chronic myeloid (Cell Line Ontology, CLO_0002922)
Set type: cell line
Association: gene-cell line associations by differential expression of gene across cell lines
Measurement: gene expression by microarray

High expression (326):
RREB1, CCDC28A, ZKSCAN4, TBP, ZDHHC6, CCNC, MDN1, DNAJC7, FAN1, TRPC2, MCM3, QTGAL, PPP3CB, BRCA1, TRPM2, PMPCA, DDX42, LPO, RXRB, RETN, SUZ12, VPS37A, DENND3, ADGRG3, PHF3,
SYNCRIP, TAF11, HCG18, PRRC2A, PRG2, MTO1, MKNK1, UBR2, MKS1, MSH5, MPO, ZNF473, CDC5L, PIM1, ZSCAN9, C3AR1, SSR1, GOLGA8A, SENP6, WTAP, EIF3A, TIAL1, CA7, LSM2, SLC28A3,
CCR6, MAPK14, AGPAT4, GGNBP2, ANKRD27, SLC35A1, RNGTT, TTI1, N4BP2L1, REPS1, SRPK1, CNPY3, MATK, GTF2H4, PRP4K, NUP43, MRPL18, SREK1IP1, MED24, MED23, LARP4B, CSF3R, CISH, MLX, IL17RA,
AGAP4, NHLRC2, MORC3, RAB33B, SLC25A28, SCAF8, DUSP3, NUP54, DMXL2, P4HB, IQCB1, PAK1IP1, ABCF1, PUS1, ABRAXAS2, PRTN3, POP1, UTP18, TCP1, SNX3, NUP153, TBC1D2B, GGA3, BLTP2, CST7,
AARSD1, MAP3K3, N4BP2L2, EZH1, KAT2A, MTPAP, SLC27A2, SUPT6H, CTSG, RBL2, DHX8, PREP, BLM, CASP8AP2, CDC45, WDR46, RHOT1, KCNAB2, CSNK2B, DAZAP1, CAT, HELZ, E2F3, CEP152, ZBTB24,
LARS1, CTDP1, AUP1, NOL8, MAK16, SNRPC, PCMT1, NMT1, PNRC1, MAN2A2, IRAK1BP1, ATP8B4, GNL3, CFD, POLQ, SUGP2, POLG2, ELANE, JRK, SUZ12P1, POLR1C, MED1, GGT5, KLHDC3, RANBP9,
CTSW, EIF3J, MLC1, LRRC37A, COG7, DHX16, HDHD5, PRKDC, MAP3K4, PLCH1, SPI1, NPHP4, ZNF451, COASY, CD33, ESS2, MSL2, CPSF1, IKBKB, MAN2B1, BRPF1, PPP6R1, HECA, FBXO5, SACM1L,
RECQL5, GFI1, N4BP2L2-IT2, ERLIN1, ZSCAN12, PPP2R5D, GSK3A, ARPP19, MAD1L1, CDC40, AGTPBP1, CEBPA, RPS6KB1, NUCB2, TJAP1, GART, LYST, MICOS10P1, SNRNP70, AATF, SPOP, CEBPE, RNF8, DGKZ, HSD17B11,
ARHGAP45, FARSA, DBF4B, UPF2, SIGLEC5, FRAT2, RSAD1, CDK12, NFYA, NME8, DCAF7, SGK3, F13A1, MTRF1, EXOSC10, CALCOCO2, RFC1, DEF6, AKAP8, SLC19A1, POLD1, NUP98, ADPGK, NLE1, BAP1,
OPHN1, TRIM27, COIL, MS4A3, PCNT, DENND4A, NOLC1, NUDT3, SIRT7, RXRA, MDC1, SPN, ANKRD55, ZNF224, SAP30BP, TMEM87A, PGS1, ABT1, NUP62, VARS1, MPHOSPH8, UBTF, ORC3, SUMO4, MPC1,
PPP2R2D, RASSF4, FCGR1A, CSPP1, EIF2B5, PEX3, AZU1, LYRM4, MED13, SDAD1, DLX4, RAB8A, HDAC2, MFSD1, IFRD2, PIH1D1, RNF5, USP16, HCRTR1, CA2, MAP2K7, PHF10, ZNF22, ZBTB16, LRRFIP1,
NOCT, ESD, RASSF2, TAF15, MNDA, ZNF292, TRERF1, RSL1D1, SLC16A10, FUT7, CCDC106, GNA15, NAT10, POLDIP2, ARIH2, DGCR8, ZNF609, SLC29A1, NFRKB, KBTBD11, PCM1, TAF5, QRSL1, RNF24, NEIL3,
WASF1, ALAS1, BMP2K, CARD8, CHAF1A, DHX30, DISC1, BCLAF1, ARMC6, PDSS1, CYP11B1, RAD17, CD69, ADPRH, NFE2, DAXX, ENTR1, PSMB1, RGS19, ICE2, KPNA3, EXOSC5, SAFB, PIAS1, PDS5A,
NCOA4

Low expression (248):
SH3GLB2, PRKAG1, HCCS, SRD5A1, NMT2, ATG14, PPP1R26, PALLD, PLAA, FKBP2, H2BC6, PAWR, MAN1A2, DYNC1H1, RPS6KA2, KCNJ2, TNRC6B, NDUFA1, DMWD, PERP, CHMP5, EXT1, ADCY6, PIMREG, NEURL1,
SNTB2, TSC22D1, NCKAP1, MEG3, ARHGEF12, TRAPPC2L, TRIO, H2BC21, RRAGB, QSER1, ATP1B1, MID2, DNAJB5, IDS, KLF11, NDUFA8, SPSB1, COX7B, TPST1, PTPRK, ABI2, SEC14L2, VCP, SLC38A6, NDUFB1,
MERTK, ZNF510, EGR3, MAP1LC3B, DENND2B, UBQLN2, ARID5B, YIPF6, FAM3A, VTI1B, CREB5, POM121L9P, ARF6, KLHL27, ACYP2, APPL2, SKAP1, COQ7, NFIB, GDI1, HES1, SYT11, GULP1, KCTD7, GGCX,
KANK2, ACTR10, KDELR2, CETN2, HPX, MEAK7, WASL, ENC1, CUL4B, KLHL12, NAALAD2, LAMB1, PODXL, PGRMC1, EMC8, ARG2, COX4I1, DDR1, ZNF532, LRRTM2, CHPF, FOS, TRPC1, SCYL3, SLC9D1,
MAPKAP1, ABCB6, PPP4R4, GSDME, SEC61G, TGM2, PECR, THTPA, SGCE, SCUBE2, TMEM134, FDX1, HEY1, PCSK6, CDH11, NR2F1, PHLDA1, CYP2E1, CLTA, THRB, HOXB9, CALB1, ARHGAP29, SAP30L, HSD17B10,
GPS2, DTX3, CARMIL1, UQCRQ, DPM3, CDC42EP1, ORMDL2, HEG1, DYNLL1, GOLGA5, GFPT1, PDK3, MID1, MTCP1, ARPC1A, KLF10, STRA6, UBB, HIF1A, PTMS, RRAGA, EIF2B2, NNAT, CDK16, ZNF185,
SYCP2, ARL2BP, LAPTM4A, CKAP4, KRT18, MATN3, TBC1D9, CMAS, CASK, ABL2, ATMIN, CCN1, GCHFR, NKX3-1, FARP1, H1-0, GRIN2B, TNS3, SCHIP1, KIF3A, LGMN, AIFM1, MAGED2, HSBP1, HIF3A,
SH3BP4, SCAMP5, SLC12A7, PNMA1, MAP3K6, ANKH, DLX2, DLGAP4, EPS8, IFNA2, UBE2H, ARSJ, ZDHHC11, ABCA3, H2BC5, HSPA12A, PCDH11X, TNFRSF12A, GPRC5B, MAN1C1, FKBP3, SGSH, COQ6, ATP6V1G1, DAPK1,
KLHDC2, AMDHD2, MAPK8IP1, CAMSAP2, NDUFB6, ELK3, DDI2, EGLN1, DNM3, TSLIG3A, BFSP1, FBXO21, WDR45, ZDHHC7, SOX21, RC3H2, STK39, MAGEB2, RAP2C, SLC25A11, OLFM1, ARL4C, CA5B, ADCY3, PDGFA,
ASAP2, HOXC5, ZFAND5, TSEN34, PLS3, BCL9, RAC1, DDX43, CEP170B, HTR1A, STYXL1, MED14, TMEM51, RAB3A, PSMB5, H2BC9, RAB9A, NRSN2, DAAM1, CUEDC1, CAVIN1, MEIS1, SH3BP5
